Pathway: BIOCARTA_CTL_PATHWAY
Species: Homo sapiens
Database: MSigDB C2, Enrichment Map gene sets

Genes (7):
CD3D, CD3E, B2M, PRF1, FASLG, CD3G, HLA-A
